Gene set: Intervertebral Disc Disease
Species: Homo sapiens
Database: Enrichr library PhenGenI Association 2021
Set type: genes mapped to variants associated with a trait
Resource: https://www.ncbi.nlm.nih.gov/gap/phegeni

Genes (28):
- EYS (EGF-like photoreceptor maintenance factor)
- SPOCK2 (SPARC (osteonectin), cwcv and kazal like domains proteoglycan 2)
- RPS27AP11 (RPS27A pseudogene 11)
- PPP1R2P1 (protein phosphatase 1 regulatory inhibitor subunit 2 pseudogene 1)
- MIR3686 (microRNA 3686)
- PRKN (parkin RBR E3 ubiquitin protein ligase)
- STOX1 (storkhead box 1)
- CSMD1 (CUB and Sushi multiple domains 1)
- LOC100294145
- LOC101929352
- PFKP (phosphofructokinase, platelet)
- CRBN (cereblon)
- MTND1P36 (MT-ND1 pseudogene 36)
- SLC26A7 (solute carrier family 26 member 7)
- MRPS16P1 (mitochondrial ribosomal protein S16 pseudogene 1)
- RPL30P8 (ribosomal protein L30 pseudogene 8)
- ARL8B (ARF like GTPase 8B)
- GSDMC (gasdermin C)
- HLA-Z (major histocompatibility complex, class I, Z (pseudogene))
- CHST3 (carbohydrate sulfotransferase 3)
- ADTRP (androgen dependent TFPI regulating protein)
- RAB40C (RAB40C, member RAS oncogene family)
- MIR4693 (microRNA 4693)
- MYH14 (myosin heavy chain 14)
- SUMF1 (sulfatase modifying factor 1)
- PIGQ (phosphatidylinositol glycan anchor biosynthesis class Q)
- GPC6 (glypican 6)
- HIVEP1 (HIVEP zinc finger 1)
